Organism: Homo sapiens
Source: ChEA3 tissue library, circulatory
Content: genes co-expressed with the factor in samples of this tissue

Co-expressed genes (300):
TRIM72 GSTO2 CDKL1 AC000367.1 MEFV SPATA17 CEP43 PXYLP1 CHST5 ZNF268 RP5-1198O20.5 PCDHB1 ST8SIA1 ZNF333 PHACTR3 CA5A CNR2 AC002429.5 LGI1 CHDH GPR157 KCNG4 CYP3A5 ANKS1B ZNF121
RP11-484L7.1 CTD-2521M24.4 ALG14 ANKS4B ONECUT3 C1orf167 RP11-10O17.1 MYO15A IBA57 VDAC1P8 CNDP1 TTC22 RSKR ZNF284 SLC25A45 GCNT3 EFCAB11 LYPD5 KCNJ14 TMEM68 AC007040.11 PLA2G4D MTHFD2P1 AICDA ARHGEF26
KB-1980E6.2 CFAP251 EML6 MARVELD3 C12orf60 CYP1A2 FFAR2 UQCRHL ADGRD2 SLC35F1 ZNF99 RP11-231P20.2 PATJ LRRC19 RIC8B PER2 ZNF835 CCNB3P1 CTC-479C5.12 MACC1 BCL11A PDZD7 SLC36A2 SLC24A2 RP11-15G8.1
DCLRE1C ADD2 PAN3 KLRK1 MTR SEPTIN14 MOGAT3 MARCHF6 HNF4A GIPR THRB PLEKHS1 CEPT1 ACVR2B ZNF385C ZNF662 GAN CRPPA PHACTR1 RP11-113I24.1 ETFBKMT FAM76A CCDC158 ZNF462 BCL2L14
ZNF114 RP11-503N18.5 CTD-2369P2.10 FZD5 BACH2 HOMER2 CHST12 RP11-286N22.8 PPIL6 AC013474.4 CNEP1R1 ECT2L PLD5 RP11-687F6.4 ITPRIPL1 RP11-629F19.1 SENP7 LDLRAD1 FAM186A OR51E2 SCYL3 SKIDA1 PDGFA RP13-93L13.2 RP11-111M22.2
LLNLF-187D8.1 ZBTB8A RP11-617J18.1 IZUMO1 STK31 AMER3 LIN52 BCDIN3D TTC39C C10orf67 CTSW SLITRK2 FAM124A AC006509.7 ABHD18 RP1-296G17.3 TLR10 DCAF4L1 RIC3 GEMIN6 FAR2P1 DCD ILDR2 SLC3A1 SIX3
PCNX2 NABP1 PPM1K APOOL ARID3A RP11-480I12.9 SOX11 UNGP1 MYO3B DDX25 CELF5 CCT6B KLHL35 POU2F3 AC010287.1 UBTFL11 IQCN PCDHA5 BTN3A2 SLC60A2P1 SLC7A9 EEF1A1P31 PGBD5 RP11-492D6.3 SULT1A1
OR9Q1 ABHD1 LUZP2 CIROZ GJD2 RPSAP36 EIF4E TPM4P1 RIPPLY3 GGT6 SLC25A48 GPM6B ARHGAP44 CICP27 ZNF688 GSDMA NAALADL2 Z97634.3 RP11-354K4.1 BICDL2 BCORP1 KLLN RP5-928E24.4 HMGN2P17 KLK11
CRB1 POTEI ABC13-47656900H15.1 RP11-358L22.2 TSLIG3C TTPA TTYH1 SYT12 TCF24 AC073055.2 LYPD4 CAMK2B EFNA5 TRAPPC2 TOGARAM2 RP11-154D6.2 ARX PGBD4 RP4-701O16.5 UBTFL9 ABC7-42418200C9.1 ZNF280B RPS13P2 ASB8 MIX23
TTLL2 METTL2A MIXL1 LCMT2 ANKRD36BP1 NCMAP GRM3 ELAVL3 WDR36 CRIPT GBP1P1 CPEB1 HYKK CCDC170 TFAP4 MOBP RAD52 PNPLA1 RP1-190J20.2 DLX6 PPM1N GPR35 LPIN3 GCM1 NOVA1
CADM1 ADAM29 LRRC4C RP11-34P1.1 NOG IGHVII-20-3 PCDHGB8P UPK3BL1 RNF157 G6PC2 EIF5AP2 KAT7 RAB12 HTATSF1P1 PLAG1 NEK8 AC091493.1 AP003068.18 OR7E162P TBXA2R CEACAM22P BSND RPS3AP46 NMD3 C2orf68
LILRA5 ADH6 SENP5 CCR4 IFNL3P1 AC004386.4 PAQR8 STPG1 EIF3EP2 NPAS3 AP1M1 GRIN2A CEACAM8 RP11-401N16.2 TBX6 AC013470.8 CNOT7 NR6A1 SLC17A8 KCNT1 ZDHHC8BP C3orf70 CACNA1E TAT CFAP68

Transcription factor: ZBTB8B (zinc finger and BTB domain containing 8B)
